Glycine encephalopathy
Homo sapiens, Enrichr library Jensen DISEASES

Set type: genes associated with a disease
Resource: http://diseases.jensenlab.org/

Genes (27):
- ADCY10 (adenylate cyclase 10)
- ALDH4A1 (aldehyde dehydrogenase 4 family member A1)
- AMT (aminomethyltransferase)
- BOLA3 (bolA family member 3)
- EIF2B4 (eukaryotic translation initiation factor 2B subunit delta)
- GARS1 (glycyl-tRNA synthetase 1)
- GCSH (glycine cleavage system protein H)
- GLDC (glycine decarboxylase)
- GLRB (glycine receptor beta)
- GLRX5 (glutaredoxin 5)
- GLYCTK (glycerate kinase)
- JAKMIP1 (janus kinase and microtubule interacting protein 1)
- KCNQ2 (potassium voltage-gated channel subfamily Q member 2)
- LIAS (lipoic acid synthetase)
- LIPT1 (lipoyltransferase 1)
- LIPT2 (lipoyl(octanoyl) transferase 2)
- MYBPH (myosin binding protein H)
- NICN1 (nicolin 1, tubulin polyglutamylase complex subunit)
- OCA2 (OCA2 melanosomal transmembrane protein)
- PCDH10 (protocadherin 10)
- PCDH19 (protocadherin 19)
- POGZ (pogo transposable element derived with ZNF domain)
- SLC6A18 (solute carrier family 6 member 18)
- SLC6A5 (solute carrier family 6 member 5)
- SLC6A9 (solute carrier family 6 member 9)
- SUOX (sulfite oxidase)
- TALDO1 (transaldolase 1)
